Organism: Saccharomyces cerevisiae S288C
Source: Gene Ontology annotations
Aspect: molecular function
Evidence codes: IEA electronic annotation

Genes annotated directly (1):
- SCS7 (fatty acid alpha-hydroxylase): enables, IEA

GO term: dihydroceramide fatty acyl 2-hydroxylase activity
Catalysis of the reaction: an N-(1,2-saturated acyl)sphinganine + 2 Fe(II)-[cytochrome b5] + 2 H+ + O2 = an N-[(2'R)-hydroxyacyl]sphinganine + 2 Fe(III)-[cytochrome b5] + H2O.
Identifier: GO:0102771
Synonyms: plant sphingolipid fatty acid 2-hydroxylase actitivy
Parent terms: is a fatty acid 2-hydroxylase activity
